Organism: Homo sapiens
Source: ChEA3 tissue library, endocrine glands
Content: genes co-expressed with the factor in samples of this tissue

Co-expressed genes (300):
CCT7, PMS2, USP5, SMC1A, ZC3H18, SSRP1, GLI4, HNRNPR, DDX23, RABEP1, AP3D1, ZNF239, GOLPH3L, THNSL1, RP11-177C12.1, ZC3H13, ANP32E, IFNLR1, AP2M1, CGGBP1, IPO8, PRRC2A, MFN2, EIF4G1, KHDRBS1,
EPRS1, DHRS12, ZNF689, MAPKAP1, AHCYL1, CPSF3, TSLIG3A, SPIN4, FAM120A, OTUB2, CDV3, TRIP10, CCDC102A, IARS2, NUCKS1, MTDH, TDRD7, TUBB4B, USP19, PDF, TRMT61B, ADAR, FCF1P2, RRM2B, ACTR2,
MEN1, MCIDAS, PNMA1, STRBP, BLMH, ILF3, TAF1B, HTATSF1, TACC3, WDR33, CBX1, METTL13, VPS54, ZBTB14, CDC20, COPS7A, KLHL12, ORAI1, RAD21, DEPDC5, POLR2A, RNF20, AFAP1L1, PEX11B, SNRNP200,
MTMR12, TBC1D1, SHARPIN, UBE2E3, PDS5B, EIF3A, ZNF777, ZNF384, OTX1, HDGF, NARS1, STIP1, DHX9, HSP90AB1, ZDHHC7, CIZ1, ARNT, ATP2C1, RPSAP17, ARMC7, ARHGEF18, PRMT6, PFDN1, DLAT, TRIM6,
NUDT4B, NUDT4P2, TATDN2, SAE1, AP1G1, HNRNPUL2-BSCL2, COMMD7, TMX3, NUBP1, ANXA11, ALCAM, USP7, RP11-603B24.2, DDX54, RFXAP, LRFN1, NLRX1, GTSE1, NUCLEOLIN, CDC42BPB, GNRHR2P1, ZBTB45, SRCAP, LZTS1, ZNF24,
PSMD2, TRPV4, BLTP2, RAVER1, MACROH2A1, GPBP1, MBTPS1, YBEY, SAFB, RIN1, MAGEE1, TUBBP10, INCENP, FLII, NSUN7, ZNF30, LL0XNC01-240C2.1, SMARCC1, IFT54, COPB2, CNGA1, PTDSS1, SNPH, ABL1, TIGD4,
SLC17A8, SRPK1, NDST1, TSSK5P, RP11-313P13.4, PTTG1IP, PKN3, FAM149A, NUDT15, SH3KBP1, COMMD8, ATG9A, MYOF, LARP1, UBE2K, CHCHD6, AC008264.4, APEX1, VSIR, CDK16, TIGD5, DPY19L2P5, ADAMTS3, LSM14A, MIS18A,
DNMBP, DTX3L, PKIA, DIAPH1, SCRN1, SMARCA5, TUBB7P, GTF2F1, CPLANE2, APEX2, SEPTIN2, RMI2, NDRG3, PSMD3, MTCO2P15, RP11-272G22.2, HNRNPA3, UFL1, PDCD6IP, TAB1, PRPF31, HNRNPA2B1, POLE3, RP11-277B15.1, ONECUT1,
SMC3, RP11-409K15.1, CCAR2, APH1A, RNPEP, CBX5, SCRIB, SYNGR1, HIRIP3, DAB2IP, RP11-570P14.1, GPRASP2, GRB2, VARS1, REXO4, STS, CAST, PIGO, CTNNA1, CTNNBIP1, MND1, WDR1, NOLC1, NELFB, C8orf76,
TPR, TPSB2, HMGN2P27, ASIC1, CAPN2, FTSJ3, PTBP1, DDRGK1, XRCC6, CHD1L, DSTNP1, CCDC149, CDC20P1, PPP6R1, MYO1C, TRIM27, TRAF3, SMC2, MATR3, FUS, AP2B1, TTC13, CHD3, RP11-972K6.1, RP11-820K3.2,
CHRAC1, IQCE, SMARCA4, NFIC, PPP1R26, TRIM65, OTUD4, ACTR1A, PLA2G4D, BLOC1S4, MCMBP, TRIM14, RAPGEF1, TGOLN2, UXS1, TFDP1, HNRNPD, LYAR, DENR, INTS1, U2AF2, SHANK1, DHRS13, CYFIP1, CLPTM1L,
KCTD21, MLH3, MAP4, ERP29P1, SZRD1, RP11-211N8.3, DCTN1, FOXM1, DND1P1, KTN1, AGPS, HEMK2, AKAP8, XRCC5, PDGFC, PTTG2, CACYBP, NRG2, DROSHA, NAP1L4, ITM2C, ZNF488, TRAM1, HSFX1, DDX3X

Transcription factor: CTCF (CCCTC-binding factor)
